Organism: Homo sapiens
Source: Enrichr library PFOCR Pathways 2023
Set type: genes read from a pathway figure of a published paper
Resource: https://pfocr.wikipathways.org/

Genes (13):
AIM2, CD4, CGAS, GPI, IL27, IRF3, IRF7, MAVS, NLRP3, PDC, PIGQ, TLR7, TLR9

Gene list: PMC7758250 F1
Study: PMC7758250
